Organism: Mus musculus
Source: miEAA, miRWalk GO mature

microRNAs (13):
- mmu-miR-124-3p
- mmu-miR-149-5p
- mmu-miR-17-5p
- mmu-miR-181b-5p
- mmu-miR-26a-5p
- mmu-miR-297a-5p
- mmu-miR-340-5p
- mmu-miR-34b-5p
- mmu-miR-362-5p
- mmu-miR-425-5p
- mmu-miR-758-3p
- mmu-miR-7b-5p
- mmu-miR-9-5p

microRNA set: GO0006694 steroid biosynthetic process
